SLCO4C1
Homo sapiens, miEAA, NPInter mature

microRNAs (6):
hsa-miR-1304-5p, hsa-miR-2052, hsa-miR-210-3p, hsa-miR-3188, hsa-miR-595, hsa-miR-615-3p
